toxin transmembrane transporter activity
Escherichia coli K-12, Gene Ontology annotations

Enables the transfer of a toxin from one side of a membrane to the other. A toxin is a poisonous compound (typically a protein) that is produced by cells or organisms and that can cause disease when introduced into the body or tissues of an organism.

Identifier: GO:0019534
Parent terms: is a transmembrane transporter activity
Aspect: molecular function
Evidence codes: IEA electronic annotation

Genes annotated directly (1):
- tolA (Tol-Pal system protein TolA): enables, IEA
